Organism: Homo sapiens
Source: DISEASES (Jensen lab), knowledge channel; confidence from 1 to 5

Genes annotated directly: confidence 5, MedlinePlus (9):
- CLCN5 (Cl-/H+ antiporter 5)
- CP (ceruloplasmin)
- DMP1 (dentin matrix acidic phosphoprotein 1)
- ENPP1 (ectonucleotide pyrophosphatase/phosphodiesterase 1)
- FGF23 (fibroblast growth factor 23)
- GALNT3 (polypeptide N-acetylgalactosaminyltransferase 3)
- KL (klotho)
- PHEX (phosphate regulating endopeptidase X-linked)
- SLC34A3 (solute carrier family 34 member 3)

Further genes annotated to more specific terms (31):
LBR, HJV, CYP2R1, TREX1, PIK3R1, SAMHD1, IFIH1, PANK2, RNASEH2A, WDR45, PIGV, HAMP, BCS1L, CYP27B1, SLC34A2, GNA11, PIGO, RNASEH2B, RNASEH2C, TFR2, PLA2G6, ADAR, FTL, CASR, LSM11,
U7, HFE, SLC40A1, ABCC6, C19orf12, PGAP2

Term: mineral metabolism disease
An acquired metabolic disease that is characterized by abnormal mineral metabolism.
Identifier: DOID:0050032
Parent terms: is a disease of metabolism; is a acquired metabolic disease
Child terms with annotated genes: calcium metabolism disease (21); iron metabolism disease (12); phosphorus metabolism disease (11)
